Phenotype: increased cell population proliferation in marginal zone
Species: Xenopus laevis
Database: Xenbase phenotype annotations
Description: An increased occurrence of cell population proliferation in marginal zone.
Identifier: XPO:0135119

Genes whose perturbation gives this phenotype (2):
- pou3f2.L (POU class 3 homeobox 2 L homeolog): mRNA injection PMID:26660397
- pou3f2.S (POU class 3 homeobox 2 S homeolog): mRNA injection PMID:26660397
